estrogen binding
Gallus gallus, Gene Ontology annotations

Binding to an estrogen.

Identifier: GO:0099130
Parent terms: is a hormone binding
Aspect: molecular function
Evidence codes: IEA electronic annotation

Genes annotated directly (1):
- PDE3A (phosphodiesterase 3A): enables, IEA
